ESX1 (ESX homeobox 1)
Homo sapiens, ChEA3 tissue library, muscle

Content: genes co-expressed with the factor in samples of this tissue

Co-expressed genes (300):
RRM2P3, PRDM13, CAMKV, KLRG2, ZCCHC12, NMU, HMGN1P35, HOXD13, CKMT1A, DUSP9, DARS2, MZT1, NKX2-4, SMIM45, RNF138, RDM1, HMX2, PRELID1P1, GLS2, CRYGD, VDAC1P11, CDC25A, HPRT1, NKX2-8, GAL,
VDAC1P3, CKMT1B, NKRF, AC091654.7, MIS18A, AC007919.18, RP3-510O8.3, CA8, RPS4X, RP11-438O11.1, YWHAE, RP5-1009N12.1, RBM11, AD000091.3, FAM8A3P, HNRNPKP3, ATP6V1E1P1, PKMP2, RP11-567G24.1, RP1-22N22.1, CTC-512J14.7, MAD2L1, RANP5, POTEJ, RP11-543B16.2,
EIF4A1P6, RPSA, PA2G4P1, RHEBL1, ENO1P1, RFC5, MAP7D2, VPS35P1, RP11-665C16.8, BARHL2, PHB1P10, RP11-423H2.1, NAP1L1P3, RPL7P5, ACTBP2, NKX2-2, PGAM1P2, TUBB8P6, SHISA8, ZIC5, GPR50, PKLR, RFC3, TUBBP8, RP11-147K6.2,
CYCSP33, SPDYC, RP11-446E9.1, HMGA1P6, PAICSP2, ELSPBP1, RP11-313E4.1, RP5-862P8.2, RP11-672L10.5, BLOC1S2P1, C1QBP, VDAC1P5, PTP4A1P2, AC114755.4, AF131215.1, BTF3L4P3, KRT8P5, INTS14, RPS15AP9, EIF1P4, RP11-467N20.7, HSP90AB6P, FCF1P6, RP4-580O19.2, RPL36AP6,
TUBB8P9, RP11-166J22.1, RPS4XP21, EEF1A1P15, SNRPB, RP11-451J24.1, DDX6P1, CNN2P10, TUBB4BP7, RP11-126D17.1, RP11-272G22.2, CFL1P4, RP11-538P18.1, AC099535.4, RP11-440K22.1, COX5BP1, RP11-305L7.5, RP11-44N17.1, GLDC, CLIC1P1, AC108039.1, RP11-229A12.2, GFI1, CTD-2122P11.1, SUMO1P1,
EEF1B2P2, GAPDHP29, PFN1P11, RP11-615I2.3, SDC4P, RP11-452K20.1, EIF4EP5, CTC-448F2.3, RP11-543E8.2, PFN1P10, RP11-388B24.4, ACTR3P3, PRR13P4, CDV3P1, RP11-30K9.7, CTB-85P21.1, HAUS6, PKMP4, ASS1P6, SLC25A5P5, POTEKP, CRYGFP, GNAI2P1, CTD-2501O3.2, CDC42P6,
E2F6P4, NUP133, RP11-716A19.3, NUP205, RPS7P6, RPS15AP25, YDJC, AC113404.1, RPS2, GMNN, AC006445.6, AC079305.5, UBE2WP1, AC104651.2, YWHABP1, RP11-8J9.5, PA2G4P2, SHC1P1, EXO1, RP11-1029M24.1, CHCHD3P1, SEPTIN7P7, RPSAP31, TBPL2, CCNQP1,
RP11-759L5.2, SAR1AP1, AGK, CLPSL2, CTD-2350C19.5, PPAT, CCT4, RPS8P6, PRKAR1AP1, RANP8, MNX1, TUBB1P1, CKS1BP3, RP11-478H16.1, PYGL, AP000936.1, SRP9, RP11-252C24.2, F12, CYP4F9P, RP11-416L21.2, RP11-296A18.5, CAP1P2, RP11-215P8.1, RPL7AP38,
NUS1P4, CHTF8P1, LBR, TECRP2, HPRT1P2, ARL6IP1P1, VTA1P2, AHCYP7, DPP3P1, THOC3, RNASEH2A, PGK1P2, RPS4XP10, CDC45, SEPTIN7P8, RP11-369G6.2, AC111200.7, CDC6, NPM1, PEBP1P2, GJA6P, MIX23P5, CALCB, RP11-214N15.5, HBQ1,
CTC-260E6.2, ACTG1P17, CTD-2538A21.1, CYCSP48, CTD-2620I22.2, XRCC6, ATP5MC2P1, MAGEB2, FOXG1, RP11-343B5.1, CTA-714B7.4, CDCA5, DTL, PARP1, RP11-819M15.2, PMPCAP1, RP11-553L6.3, RP11-138H8.4, RP11-30M20.1, MSNP1, CCDC117, SLAIN1, RPL17P20, PTGES3, RP4-803A2.1,
NECAP1P1, PRPS1, UBE2NL, EN2, GART, RP5-854E16.2, SERPINH1P1, DHFR, RP13-75G22.1, B3GNT2P1, ALG6, ZBTB33, AK4P6, TCEA1P3, SLC31A1P1, CITED1, RUMY4, SLC27A2, C9orf40, RP11-400K9.2, ASF1B, GLB1L2, CDC42P5, RUMY1, PFN1P1,
BEX5, DHX40P1, ZIC2, RUMY2, SUCLA2P3, C1QBPP2, BTF3L4P1, CDC7, NPM1P46, GAPDHP63, KRT8P4, PDIA3P1, PRPF38AP1, RANP6, COX20P2, HMX1, RP3-426I6.2, RP11-286H14.4, ACTN4P1, BTF3P7, RP11-555H23.1, KCNK1, RHBDL3, NUP160, RPSAP28
